Organism: Homo sapiens
Source: Harmonizome dataset COMPARTMENTS Text-mining Protein Localization Evidence Scores
Set type: cellular component
Association: protein-cellular component associations from automated text-mining of biomedical literature
Measurement: association by text-mining

Genes (74):
TEKT2, IFT43, TUBA1A, NME5, ARPC4, ODAD1, NEK1, NEK11, TEKT4, ODAD2, WDR35, CEP162, ODAD3, TTLL1, IFT20, TBCC, TEKT1, IFT74, RP2, IFT81, DRC4, SPAG4, CCT6A, IFT140, KIF7,
CCIN, PACRG, NEK7, DNAH9, SSX2IP, MARCHF7, IFT52, CEP164, SPAG5, BBS1, IFT172, NEK9, NEK6, ODF1, CCT4, ODF2, COA8, CEP135, CALM2, CALM3, CALM1, TNPO1, RAB8A, DSTN, BBS4,
KIF17, DNAH5, TTL, SSTR3, RABEP1, TUB, IFT122, DAND5, CEP290, BBS2, FDFT1, NEK2, PKD2, DYNLL1, SERPINB6, CSN2, PCNT, DNAH12, DNAH14, PTMS, GLI1, DYNC1H1, TYMS, HDAC6

Gene list: axonemal microtubule
A microtubule in the axoneme of a eukaryotic cilium or flagellum; an axoneme contains nine modified doublet microtubules, which may or may not surround a pair of single microtubules. (Gene Ontology, GO_0005879)
